Set: 18S U11/U12 snRNP (human)
Species: Homo sapiens
Database: Enrichr library CORUM
Set type: subunits of a protein complex or assembly
Resource: http://mips.helmholtz-muenchen.de/genre/proj/corum/

Genes (24):
- ABCB5 (ATP binding cassette subfamily B member 5)
- DHX15 (DEAH-box helicase 15)
- LOC100129492 (small nuclear ribonucleoprotein Sm D1 pseudogene)
- LOC100130932
- PDCD7 (programmed cell death 7)
- PRPF8 (pre-mRNA processing factor 8)
- RNPC3 (RNA binding region (RNP1, RRM) containing 3)
- SF3B1 (splicing factor 3b subunit 1)
- SF3B2 (splicing factor 3b subunit 2)
- SF3B3 (splicing factor 3b subunit 3)
- SF3B4 (splicing factor 3b subunit 4)
- SF3B5 (splicing factor 3b subunit 5)
- SF3B6 (splicing factor 3b subunit 6)
- SNRNP25 (small nuclear ribonucleoprotein U11/U12 subunit 25)
- SNRNP48 (small nuclear ribonucleoprotein U11/U12 subunit 48)
- SNRPB (small nuclear ribonucleoprotein polypeptides B and B1)
- SNRPD2 (small nuclear ribonucleoprotein D2 polypeptide)
- SNRPD3 (small nuclear ribonucleoprotein D3 polypeptide)
- SNRPE (small nuclear ribonucleoprotein polypeptide E)
- SNRPF (small nuclear ribonucleoprotein polypeptide F)
- YBX1 (Y-box binding protein 1)
- ZCRB1 (zinc finger CCHC-type and RNA binding motif containing 1)
- ZMAT5 (zinc finger matrin-type 5)
- ZRSR2 (zinc finger CCCH-type, RNA binding motif and serine/arginine rich 2)
